Relations of Homo sapiens H4C15 in curated interaction databases, through Pathway Commons (part 1 of 3)

H4C15 interacts with AAAS (BioGRID) [PMID 30804502]; AAR2 (BioGRID) [PMID 28515276]; AATF (BioGRID) [PMID 30804502, 31363146]; ABCC1 (BioGRID) [PMID 30804502]; ABCF2 (BioGRID) [PMID 30804502]; ABRAXAS1 (BioGRID) [PMID 30804502]; ACACB (IntAct/BioGRID) [PMID 28514442]; ACD (BioGRID) [PMID 30804502]; ACE (IntAct) [PMID 24502978]; ACE2 (BioGRID) [PMID 36057605]; ACIN1 (BioGRID) [PMID 30804502]; ACOT7 (IntAct) [PMID 24502978]; ACSBG1 (IntAct) [PMID 24502978]; ACSL3 (BioGRID) [PMID 30804502]; ACTA1 (BioGRID) [PMID 30804502]; ACTB (BioGRID) [PMID 30804502]; ACTG1 (BioGRID) [PMID 23160995, 30804502]; ACTL6A (BioGRID) [PMID 30804502]; ACTL8 (BioGRID) [PMID 30804502]; ACTN2 (IntAct/BioGRID) [PMID 25910212]; ACTR5 (IntAct/BioGRID) [PMID 27248496, 29643506, 30804502]; ACTR6 (BioGRID) [PMID 30804502]; ACTR8 (BioGRID) [PMID 27248496, 30804502]; ADAR (BioGRID) [PMID 30804502]; ADIPOQ (BIND) [PMID 15688037].
H4C15 interacts with ADNP (BioGRID) [PMID 30804502]; AFG1L (BIND) [PMID 15688035]; AFG2A (BioGRID) [PMID 30804502]; AFG2B (BioGRID) [PMID 30804502]; AFG3L2 (BioGRID) [PMID 30804502]; AGPAT2 (BioGRID) [PMID 30804502]; AGR2 (BioGRID) [PMID 30575818]; AHCTF1 (BioGRID) [PMID 30804502]; AHCYL1 (BioGRID) [PMID 35831314]; AHDC1 (BioGRID) [PMID 30804502]; AHNAK (BioGRID) [PMID 27248496, 30804502]; AHSA1 (IntAct) [PMID 24502978]; AIMP1 (BioGRID) [PMID 27248496]; AIMP2 (BioGRID) [PMID 30804502]; AKAP12 (BIND) [PMID 15688035]; AKAP8 (BioGRID) [PMID 30804502]; AKTIP (BioGRID) [PMID 27512140]; ALDH8A1 (BIND) [PMID 15688035]; ALYREF (BioGRID) [PMID 30804502]; ANAPC1 (BioGRID) [PMID 27248496, 30804502]; ANAPC10 (BioGRID) [PMID 30804502]; ANAPC15 (BioGRID) [PMID 30804502]; ANAPC16 (BioGRID) [PMID 30804502]; ANAPC2 (BioGRID) [PMID 30804502]; ANAPC5 (BioGRID) [PMID 30804502].
H4C15 interacts with ANAPC7 (BioGRID) [PMID 27248496, 30804502]; ANKRD11 (BioGRID) [PMID 30804502]; ANLN (BioGRID) [PMID 31586073]; ANP32A (BioGRID) [PMID 11163245, 15136563]; ANP32B (BioGRID) [PMID 18039846]; ANP32E (IntAct/BioGRID) [PMID 24463511, 27248496]; ANXA2 (BioGRID) [PMID 30804502]; AP2A1 (BioGRID) [PMID 30804502]; AP3B1 (BioGRID) [PMID 27248496]; APEX1 (BioGRID) [PMID 28986522]; APOBEC3C (BioGRID) [PMID 27248496]; APP (BioGRID) [PMID 21832049]; APTX (BioGRID) [PMID 30804502]; AR (BioGRID) [PMID 32814769]; ARAF (BioGRID) [PMID 29777862]; ARFIP1 (BioGRID) [PMID 22863883]; ARGLU1 (BioGRID) [PMID 30804502]; ARHGAP11A (BioGRID) [PMID 30804502]; ARHGAP24 (BioGRID) [PMID 36168627]; ARID1A (BioGRID) [PMID 27248496, 30804502]; ARID2 (BioGRID) [PMID 27248496]; ARID4A (BioGRID) [PMID 22247551, 30804502]; ARID4B (BioGRID) [PMID 30804502]; ARID5B (BioGRID) [PMID 30804502]; ARIH2 (BioGRID) [PMID 31253590].
H4C15 interacts with ARL2 (BioGRID) [PMID 35844135]; ARL6IP4 (BioGRID) [PMID 30804502]; ARL6IP6 (BioGRID) [PMID 30804502]; ARMC12 (BioGRID) [PMID 30026490]; ARNT (BioGRID) [PMID 30804502]; ARPC4 (BIND) [PMID 15688037]; ARRB1 (IntAct/BioGRID) [PMID 17620599]; ASB16 (BioGRID) [PMID 24337577]; ASB9 (BioGRID) [PMID 24337577]; ASF1A (BIND/IntAct/DIP/BioGRID) [PMID 15664198, 19862764, 20393127, 21724829, 22407294, 23075851 and 8 more]; ASF1B (IntAct/DIP/BioGRID) [PMID 20953179, 23075851, 24981860, 26167883, 28514442, 33961781 and 1 more]; ASH2L (BioGRID) [PMID 27248496, 30804502]; ASPH (BioGRID) [PMID 30804502]; ASXL1 (BioGRID) [PMID 36180891]; ASXL2 (BioGRID) [PMID 11742995, 17925393, 23431171, 26625199, 30804502, 36180891]; ASXL3 (BioGRID) [PMID 36180891]; ATAD2 (IntAct/BioGRID) [PMID 20855524, 24502978]; ATAD3A (BioGRID) [PMID 30804502]; ATAD5 (BioGRID) [PMID 27248496, 30804502]; ATF1 (BioGRID) [PMID 25192599, 30804502]; ATF2 (BioGRID) [PMID 30804502]; ATF3 (BioGRID) [PMID 30804502]; ATF7 (BioGRID) [PMID 30804502]; ATG5 (BioGRID) [PMID 33024031]; ATOH1 (IntAct) [PMID 25490446].
H4C15 interacts with ATP1A1 (BioGRID) [PMID 27248496]; ATP1A2 (IntAct/BioGRID) [PMID 28514442]; ATP1A4 (IntAct/BioGRID) [PMID 28514442]; ATP2A1 (IntAct/BioGRID) [PMID 28514442]; ATP2A2 (BioGRID) [PMID 30804502]; ATP5F1A (BioGRID) [PMID 30804502]; ATP5F1B (BioGRID) [PMID 30804502]; ATP5F1C (BioGRID) [PMID 30804502]; ATP5F1D (BioGRID) [PMID 30804502]; ATP5PD (BioGRID) [PMID 30804502]; ATP5PF (BioGRID) [PMID 30804502]; ATP5PO (BIND/BioGRID) [PMID 15345777, 30804502]; ATR (BioGRID) [PMID 30804502]; ATRX (IntAct/BioGRID) [PMID 23329831, 28514442, 30804502, 33961781]; ATXN7L2 (BioGRID) [PMID 30804502]; ATXN7L3 (BioGRID) [PMID 30804502]; AUP1 (BioGRID) [PMID 30804502]; AURKA (BioGRID) [PMID 30804502]; AURKB (BioGRID) [PMID 31586073]; BABAM1 (BioGRID) [PMID 30804502]; BABAM2 (BioGRID) [PMID 30804502]; BACH1 (BioGRID) [PMID 30804502]; BAG1 (BioGRID) [PMID 34428256]; BAG2 (BioGRID) [PMID 30804502]; BAGE3 (BIND) [PMID 15345777].
H4C15 interacts with BANF1 (BioGRID) [PMID 30804502]; BANP (BioGRID) [PMID 30804502]; BAP1 (BioGRID) [PMID 30804502, 35446349]; BARD1 (BioGRID) [PMID 30804502]; BASP1 (BioGRID) [PMID 27248496]; BAZ1A (BioGRID) [PMID 25533843, 27248496, 30804502]; BAZ1B (BioGRID) [PMID 30804502]; BAZ2A (BioGRID) [PMID 16085498, 30804502]; BAZ2B (BioGRID) [PMID 30804502]; BBX (BioGRID) [PMID 30804502]; BCAS2 (BioGRID) [PMID 30804502]; BCLAF1 (BioGRID) [PMID 30804502]; BCOR (BioGRID) [PMID 30804502]; BCORL1 (BioGRID) [PMID 30804502]; BEND3 (BioGRID) [PMID 30804502]; BHLHE40 (BioGRID) [PMID 30804502]; BIRC3 (BioGRID) [PMID 30948266]; BLM (BioGRID) [PMID 30804502]; BMAL1 (BioGRID) [PMID 30804502]; BMI1 (IntAct/BioGRID) [PMID 20601937, 24457600]; BPTF (IntAct/BioGRID) [PMID 21596426, 30804502]; BRCA1 (IntAct/BioGRID) [PMID 16628214, 30804502]; BRCC3 (BioGRID) [PMID 30804502]; BRD2 (BIND/IntAct/BioGRID) [PMID 14731392, 15688035, 17148447, 19766566, 20709061, 27248496 and 2 more]; BRD3 (BioGRID) [PMID 27248496, 30554943, 30804502].
H4C15 interacts with BRD4 (IntAct/DIP/BioGRID) [PMID 12840145, 18500820, 19766566, 24361270, 24525235, 27248496 and 4 more]; BRD7 (IntAct/BioGRID) [PMID 12489984, 27248496]; BRD8 (IntAct/BioGRID) [PMID 24463511, 30804502]; BRIX1 (BioGRID) [PMID 30804502]; BRMS1 (BioGRID) [PMID 30804502]; BRMS1L (BioGRID) [PMID 27248496, 30804502]; BRPF1 (IntAct) [PMID 25281266]; BRWD1 (BIND) [PMID 15345777]; BRWD3 (BioGRID) [PMID 31753913]; BTF3 (BioGRID) [PMID 33644029]; BTRC (BioGRID) [PMID 36199071]; BUB3 (BioGRID) [PMID 30804502]; BUD31 (BioGRID) [PMID 30804502]; C12orf43 (BioGRID) [PMID 30804502]; C14orf93 (BioGRID) [PMID 30804502]; C16orf87 (BioGRID) [PMID 30804502]; C17orf49 (BioGRID) [PMID 30804502]; C19orf53 (BioGRID) [PMID 30804502]; C1orf174 (BioGRID) [PMID 30804502]; C7orf50 (BioGRID) [PMID 30804502]; CABIN1 (BioGRID) [PMID 30804502]; CACNB3 (BIND) [PMID 15616580]; CACTIN (BioGRID) [PMID 30804502]; CAGE1 (BIND) [PMID 15688035]; CALM1 (BioGRID) [PMID 27248496, 30804502].
H4C15 interacts with CALM2 (BioGRID) [PMID 27248496, 30804502]; CALM3 (BioGRID) [PMID 27248496, 30804502]; CALR (BioGRID) [PMID 35831314]; CAMK2A (IntAct/BioGRID) [PMID 31980649]; CAMK2D (BioGRID) [PMID 27248496]; CAND1 (BioGRID) [PMID 21145461]; CARS1 (BioGRID) [PMID 22863883]; CASP8AP2 (BioGRID) [PMID 30804502]; CASZ1 (BioGRID) [PMID 30804502]; CBL (BioGRID) [PMID 36470425]; CBLL1 (BioGRID) [PMID 30804502]; CBX1 (IntAct/BioGRID) [PMID 21888893, 24981860, 27248496]; CBX2 (IntAct/BioGRID) [PMID 21282530]; CBX3 (IntAct/DIP/BioGRID) [PMID 14578449, 21531907, 21888893, 24981860, 27248496, 30804502]; CBX4 (BioGRID) [PMID 21282530, 30804502]; CBX5 (IntAct/DIP/BioGRID) [PMID 11336697, 15306854, 18404153, 21531907, 21888893, 24981860 and 3 more]; CBX6 (IntAct) [PMID 21282530]; CBX7 (BioGRID) [PMID 16537902]; CBX8 (IntAct/DIP/BioGRID) [PMID 21282530, 21531907, 30804502]; CCAR1 (BioGRID) [PMID 30804502]; CCAT1 (BioGRID) [PMID 34431227]; CCDC12 (BioGRID) [PMID 30804502]; CCDC14 (BIND) [PMID 15688037]; CCDC8 (BioGRID) [PMID 24711643]; CCDC86 (BioGRID) [PMID 27248496, 30804502].
H4C15 interacts with CCN2 (BIND) [PMID 15688035]; CCNA2 (BIND) [PMID 15616580]; CCNB2 (BioGRID) [PMID 30804502]; CCND2 (BIND) [PMID 15616580]; CCNF (BioGRID) [PMID 33729478, 36114006]; CCT2 (BioGRID) [PMID 27248496]; CD247 (IntAct) [PMID 24502978]; CD2BP2 (BioGRID) [PMID 30804502]; CDAN1 (BioGRID) [PMID 24981860]; CDC16 (BioGRID) [PMID 27248496, 30804502]; CDC23 (BioGRID) [PMID 27248496, 30804502]; CDC26 (BioGRID) [PMID 30804502]; CDC27 (BioGRID) [PMID 30804502]; CDC40 (BioGRID) [PMID 30804502]; CDC5L (BioGRID) [PMID 30804502]; CDC6 (BioGRID) [PMID 30804502]; CDC73 (BioGRID) [PMID 30804502]; CDCA2 (BioGRID) [PMID 30804502]; CDCA3 (BIND) [PMID 15616580]; CDCA5 (BioGRID) [PMID 30804502]; CDCA7L (BioGRID) [PMID 30804502]; CDK1 (BioGRID) [PMID 21840486]; CDK13 (BioGRID) [PMID 30804502]; CDK2 (BioGRID) [PMID 21840486]; CDK2AP1 (BioGRID) [PMID 30804502].
H4C15 interacts with CDK4 (BIND) [PMID 15616580]; CDK5RAP2 (BioGRID) [PMID 29162697]; CDK7 (BioGRID) [PMID 36042349]; CDK9 (BioGRID) [PMID 26209609]; CDKAL1 (BioGRID) [PMID 30804502]; CDKN1A (BIND) [PMID 15688035, 15710329, 15765097]; CDKN1B (BIND) [PMID 15616580]; CDY2A (IntAct/BioGRID) [PMID 24981860]; CDY2B (IntAct/BioGRID) [PMID 24981860]; CDYL (BioGRID) [PMID 30804502]; CEBPA (BioGRID) [PMID 30804502]; CEBPB (BioGRID) [PMID 30804502]; CEBPD (BioGRID) [PMID 30804502]; CEBPG (BioGRID) [PMID 30804502]; CEBPZ (BioGRID) [PMID 30804502]; CELF1 (BioGRID) [PMID 27248496, 30804502]; CENPA (IntAct/DIP/BioGRID) [PMID 15009096, 16622419, 19410544, 20080577, 20739937, 21478274 and 5 more]; CENPE (BIND) [PMID 15616580]; CENPF (BioGRID) [PMID 30804502]; CENPQ (IntAct/BioGRID) [PMID 26496610]; CENPS (BioGRID) [PMID 30804502]; CENPV (BioGRID) [PMID 30804502]; CENPX (BioGRID) [PMID 30804502]; CEP250 (BioGRID) [PMID 23443559]; CEP290 (BioGRID) [PMID 30804502].
H4C15 interacts with CEP57 (BioGRID) [PMID 23443559]; CERS2 (BioGRID) [PMID 30804502]; CETN2 (BioGRID) [PMID 27248496, 30804502]; CFAP298 (BIND) [PMID 15345777]; CFAP300 (IntAct/BioGRID) [PMID 30021884]; CFLAR (IntAct) [PMID 24502978]; CFTR (IntAct) [PMID 29924966, 36012204]; CGAS (BIND) [PMID 15688035]; CHAF1A (IntAct/BioGRID) [PMID 21724829, 22228774, 24981860, 28514442, 30804502, 33961781 and 1 more]; CHAF1B (IntAct/BioGRID) [PMID 21724829, 24981860, 28514442, 30804502, 33961781, 35831314]; CHAMP1 (IntAct/BioGRID) [PMID 24981860, 27248496, 30804502]; CHCHD1 (BioGRID) [PMID 32877691]; CHD1L (BioGRID) [PMID 30804502]; CHD2 (BioGRID) [PMID 30804502]; CHD3 (BioGRID) [PMID 27248496, 28977666, 30804502]; CHD4 (BioGRID) [PMID 28977666, 30804502, 32251276, 32744500]; CHD6 (BioGRID) [PMID 30804502]; CHD7 (BioGRID) [PMID 27248496, 30804502]; CHD8 (BioGRID) [PMID 27248496]; CHD9 (BioGRID) [PMID 27248496]; CHERP (BioGRID) [PMID 30804502]; CHMP4B (BioGRID) [PMID 31586073]; CHRAC1 (BioGRID) [PMID 30804502]; CHTOP (BioGRID) [PMID 30804502]; CIC (BioGRID) [PMID 29844126, 30804502].
H4C15 interacts with CIITA (BIND) [PMID 15502823]; CIT (BioGRID) [PMID 31586073]; CITED2 (BIND) [PMID 15688035]; CIZ1 (BioGRID) [PMID 30804502]; CKAP2 (BioGRID) [PMID 30804502]; CKAP4 (BioGRID) [PMID 30804502, 34079125]; CKAP5 (BioGRID) [PMID 30804502]; CLASP2 (BIND) [PMID 15688037]; CLASRP (BioGRID) [PMID 30804502]; CLN6 (BioGRID) [PMID 30804502]; CLOCK (BioGRID) [PMID 30804502]; CLU (BIND) [PMID 15765097]; CMAS (BioGRID) [PMID 30804502]; CMTR1 (BioGRID) [PMID 30320910]; CNGB3 (BIND) [PMID 15765097]; CNOT1 (BioGRID) [PMID 27248496]; CNR1 (BIND) [PMID 15688035]; COIL (BioGRID) [PMID 30804502]; COL23A1 (IntAct/BioGRID) [PMID 30021884]; COPA (BioGRID) [PMID 30804502]; COPB1 (BioGRID) [PMID 27248496]; COPE (BioGRID) [PMID 27248496]; COPRS (IntAct/BioGRID) [PMID 18404153]; COPS2 (BioGRID) [PMID 17339334]; COPS5 (BioGRID) [PMID 21145461].
H4C15 interacts with COX5A (BioGRID) [PMID 30804502]; CPSF1 (BioGRID) [PMID 30804502]; CPSF2 (BioGRID) [PMID 27248496, 30804502]; CPSF3 (BioGRID) [PMID 30804502]; CPSF4 (BioGRID) [PMID 30804502]; CPSF7 (BioGRID) [PMID 30804502]; CPT1A (BioGRID) [PMID 30804502]; CRB2 (BioGRID) [PMID 17190600]; CREB1 (BioGRID) [PMID 30804502]; CREB3L2 (BioGRID) [PMID 30804502]; CREBBP (IntAct/DIP/BioGRID) [PMID 10097092, 11163245, 12566391, 12665567, 14720327, 15005629 and 4 more]; CREM (BioGRID) [PMID 30804502]; CRY1 (IntAct) [PMID 23133559]; CRYZL1 (BIND) [PMID 15345777]; CSE1L (BioGRID) [PMID 27248496]; CSTF2 (BioGRID) [PMID 30804502]; CTAG2 (BIND) [PMID 15765097]; CTBP1 (IntAct) [PMID 31041561]; CTCF (BioGRID) [PMID 30804502]; CTDP1 (BioGRID) [PMID 35831314]; CTDSPL (BIND) [PMID 15688037]; CTDSPL2 (BioGRID) [PMID 30804502]; CTNNB1 (BioGRID) [PMID 27684187]; CTNNBL1 (BioGRID) [PMID 21385873]; CTR9 (BioGRID) [PMID 30804502].
H4C15 interacts with CUL1 (BioGRID) [PMID 22863883, 30804502]; CUL2 (BioGRID) [PMID 21145461]; CUL3 (BioGRID) [PMID 21145461, 35563538]; CUL4A (BioGRID) [PMID 30804502]; CUL4B (BioGRID) [PMID 28225217]; CUL5 (BioGRID) [PMID 21145461]; CUL7 (BioGRID) [PMID 24711643]; CUL9 (BioGRID) [PMID 33705438]; CUX1 (BioGRID) [PMID 27248496, 30804502]; CWC15 (BioGRID) [PMID 30804502]; CXCL10 (BIND) [PMID 15616580]; CXCL8 (BIND) [PMID 15616580]; CXXC1 (BioGRID) [PMID 18082152, 30804502]; CXXC5 (BioGRID) [PMID 30804502]; CYLD (BioGRID) [PMID 27591049]; CYP17A1 (IntAct) [PMID 22927646]; DAG1 (IntAct) [PMID 30914516]; DAXX (IntAct/DIP/BioGRID) [PMID 12140263, 19862764, 21724829, 23075851, 23142979, 24981860 and 6 more]; DBN1 (BioGRID) [PMID 27248496]; DCLRE1A (BioGRID) [PMID 30804502]; DCLRE1B (BioGRID) [PMID 30804502]; DCN (BIND) [PMID 15616580]; DCTN1 (BioGRID) [PMID 27248496]; DDA1 (BioGRID) [PMID 37689310]; DDB1 (IntAct/BioGRID) [PMID 27248496, 30804502, 31142837].
H4C15 interacts with DDB2 (IntAct/BioGRID) [PMID 27248496, 30804502, 31142837]; DDOST (BioGRID) [PMID 30804502]; DDRGK1 (BioGRID) [PMID 32807901]; DDX1 (BioGRID) [PMID 27248496]; DDX11 (BIND) [PMID 15616580]; DDX17 (BioGRID) [PMID 30804502]; DDX18 (BioGRID) [PMID 30804502]; DDX21 (BioGRID) [PMID 30804502]; DDX23 (BioGRID) [PMID 30804502]; DDX24 (BioGRID) [PMID 27248496, 30804502, 35864588]; DDX39B (BioGRID) [PMID 30804502]; DDX3X (IntAct/BioGRID) [PMID 22810585, 30804502]; DDX41 (BioGRID) [PMID 30804502]; DDX42 (BioGRID) [PMID 30804502]; DDX46 (BioGRID) [PMID 30804502]; DDX47 (BioGRID) [PMID 30804502]; DDX5 (BioGRID) [PMID 30804502]; DDX50 (BioGRID) [PMID 30804502]; DDX51 (BioGRID) [PMID 30804502]; DDX52 (BioGRID) [PMID 27248496, 30804502]; DDX54 (BioGRID) [PMID 30804502]; DDX56 (BioGRID) [PMID 30804502]; DEAF1 (BioGRID) [PMID 30804502]; DEK (IntAct/BioGRID) [PMID 12140263, 16696975, 30804502]; DENND3 (IntAct/BioGRID) [PMID 30021884].
H4C15 interacts with DENND6A (BioGRID) [PMID 34079125]; DENR (BioGRID) [PMID 27248496]; DERL1 (BioGRID) [PMID 28137758, 30804502]; DHCR24 (BioGRID) [PMID 30804502]; DHFR2 (BioGRID) [PMID 34079125]; DHX15 (BioGRID) [PMID 30804502]; DHX33 (BioGRID) [PMID 30804502]; DHX38 (BioGRID) [PMID 30804502]; DHX8 (BioGRID) [PMID 30804502]; DHX9 (IntAct/BioGRID) [PMID 24502978, 27248496, 30804502]; DIDO1 (BioGRID) [PMID 30804502]; DKC1 (BioGRID) [PMID 27248496, 30804502]; DLGAP5 (BioGRID) [PMID 30804502]; DMAP1 (IntAct/BioGRID) [PMID 24463511, 30804502]; DNAJA1 (BioGRID) [PMID 27248496, 30804502]; DNAJA2 (IntAct/BioGRID) [PMID 19862764, 27248496, 30804502]; DNAJA3 (BioGRID) [PMID 30804502]; DNAJC1 (BioGRID) [PMID 30804502]; DNAJC19 (BioGRID) [PMID 30804502]; DNAJC28 (BIND) [PMID 15345777]; DNAJC9 (BioGRID) [PMID 19862764, 27248496, 30804502, 33957083, 35271311]; DNASE1L3 (IntAct) [PMID 24502978]; DNHD1 (IntAct) [PMID 24502978]; DNM2 (BioGRID) [PMID 27248496]; DNMT1 (IntAct/BioGRID) [PMID 30021884, 30804502].
H4C15 interacts with DNMT3L (BioGRID) [PMID 17687327]; DNTTIP1 (BioGRID) [PMID 30804502]; DNTTIP2 (BioGRID) [PMID 12786946, 30804502]; DOCK5 (BioGRID) [PMID 30804502]; DPF2 (BioGRID) [PMID 28533407, 29429572]; DPF3 (IntAct) [PMID 18765789]; DPM1 (BioGRID) [PMID 30804502]; DPY30 (BioGRID) [PMID 27248496, 30804502]; DR1 (BioGRID) [PMID 30804502]; DSCAM (BIND) [PMID 15345777]; DSP (BioGRID) [PMID 30804502]; DST (BioGRID) [PMID 30804502]; DTX2 (IntAct/BioGRID) [PMID 30021884]; DTX3L (BioGRID) [PMID 19818714]; DYNC1I2 (BioGRID) [PMID 27248496]; DYNLL1 (BioGRID) [PMID 30804502]; DYRK1A (BioGRID) [PMID 10644696]; E2F6 (BioGRID) [PMID 30804502]; E4F1 (BioGRID) [PMID 30804502]; EBAG9 (BIND) [PMID 15765097]; EBNA1BP2 (BioGRID) [PMID 30804502]; ECT2 (BioGRID) [PMID 31586073]; EDC4 (BioGRID) [PMID 27248496]; EEA1 (BioGRID) [PMID 27248496]; EED (BioGRID) [PMID 24457600, 30804502].
H4C15 interacts with EEF1A1 (BIND) [PMID 15688035]; EEF1E1 (BioGRID) [PMID 30804502]; EEF1G (IntAct) [PMID 24502978]; EFTUD2 (BioGRID) [PMID 28515276, 30804502]; EGFR (IntAct) [PMID 24189400]; EHMT1 (BioGRID) [PMID 30804502, 33961781]; EHMT2 (BioGRID) [PMID 30804502, 33961781]; EI24 (BioGRID) [PMID 30804502]; EID1 (BioGRID) [PMID 11964378]; EIF3E (BioGRID) [PMID 27248496]; EIF3L (BioGRID) [PMID 35831314]; EIF4A3 (IntAct/BioGRID) [PMID 23084401, 27248496, 30804502]; EIF4B (BioGRID) [PMID 29228324]; EIF4G2 (BioGRID) [PMID 30804502]; EIF5A (IntAct) [PMID 24502978]; EIF6 (BioGRID) [PMID 30804502]; ELAVL1 (BioGRID) [PMID 30804502]; ELF2 (BioGRID) [PMID 30804502]; ELF4 (BioGRID) [PMID 30804502]; ELK4 (IntAct/BioGRID) [PMID 31980649]; ELOB (BioGRID) [PMID 30804502]; ELOC (BioGRID) [PMID 30804502]; ELOVL1 (BioGRID) [PMID 30804502]; ELP3 (BioGRID) [PMID 11818576]; EMD (BioGRID) [PMID 30804502].
H4C15 interacts with EME1 (BioGRID) [PMID 30804502]; EMSY (BioGRID) [PMID 30804502]; EMX2 (IntAct/BioGRID) [PMID 30021884]; ENO2 (BIND) [PMID 15616580]; ENPP2 (BIND) [PMID 15765097]; ENY2 (BioGRID) [PMID 30804502]; EP300 (BIND/BioGRID) [PMID 8945521, 10607594, 11163245, 11689053, 11689448, 11691934 and 33 more]; EP400 (IntAct/BioGRID) [PMID 24463511, 27248496, 30804502]; EPB41L2 (BioGRID) [PMID 27248496]; EPC1 (IntAct/BioGRID) [PMID 24463511, 30804502]; EPC2 (IntAct/BioGRID) [PMID 24463511, 30804502]; EPHA3 (BIND) [PMID 15688037]; EPN1 (BioGRID) [PMID 35271311]; EPOP (BioGRID) [PMID 30804502]; EPPK1 (BioGRID) [PMID 27248496]; EPRS1 (BioGRID) [PMID 27248496, 30804502]; EPS15 (BioGRID) [PMID 19380743]; ERC1 (BIND) [PMID 15616580]; ERCC6 (BioGRID) [PMID 11003660]; ERF (BioGRID) [PMID 30804502]; ERH (BioGRID) [PMID 27248496, 30804502]; ESCO1 (BioGRID) [PMID 30804502]; ESR2 (IntAct/BioGRID) [PMID 21182203, 21951318]; ESYT2 (BioGRID) [PMID 30804502]; ETAA1 (IntAct/BioGRID) [PMID 26496610].
H4C15 interacts with EVA1C (BIND) [PMID 15345777]; EWSR1 (IntAct/BioGRID) [PMID 24502978, 30804502]; EXO1 (BioGRID) [PMID 30804502, 32966758]; EXOC2 (BioGRID) [PMID 27248496]; EXOC3 (BioGRID) [PMID 27248496]; EXOC4 (BioGRID) [PMID 27248496]; EXOC7 (BioGRID) [PMID 27248496]; EXOSC1 (BioGRID) [PMID 30804502]; EXOSC10 (BioGRID) [PMID 30804502]; EXOSC2 (BioGRID) [PMID 30804502]; EXOSC3 (BioGRID) [PMID 30804502]; EXOSC4 (BioGRID) [PMID 30804502]; EXOSC6 (BioGRID) [PMID 30804502]; EXT1 (BIND) [PMID 15765097]; EYA4 (BioGRID) [PMID 30804502]; EZH2 (BioGRID) [PMID 24457600, 27248496, 30804502, 36517590]; EZR (BIND) [PMID 15688035]; FA2H (BioGRID) [PMID 30804502]; FAAP24 (BioGRID) [PMID 30804502]; FADS1 (BioGRID) [PMID 30804502]; FAF1 (BioGRID) [PMID 22863883]; FANCA (BioGRID) [PMID 30804502]; FANCD2 (BioGRID) [PMID 22828868, 31180492]; FANCM (BioGRID) [PMID 30804502]; FAU (BioGRID) [PMID 30804502].
H4C15 interacts with FBL (BioGRID) [PMID 27248496, 30804502]; FBP1 (BioGRID) [PMID 32041737]; FBXL6 (BioGRID) [PMID 30804502]; FBXO11 (BioGRID) [PMID 30804502]; FBXO28 (BioGRID) [PMID 30804502]; FBXO6 (BioGRID) [PMID 22268729]; FBXO8 (BIND) [PMID 15616580]; FBXW7 (BioGRID) [PMID 33658012]; FEN1 (DIP) [PMID 26751069]; FGF2 (BIND) [PMID 15616580]; FGFR1 (BIND) [PMID 15765097]; FH (IntAct/DIP/BioGRID) [PMID 26237645]; FHIT (BIND) [PMID 15688037]; FHL2 (BioGRID) [PMID 30804502]; FIP1L1 (BioGRID) [PMID 30804502]; FIZ1 (BioGRID) [PMID 30804502]; FKBP11 (BioGRID) [PMID 30804502]; FKBP14 (IntAct/BioGRID) [PMID 19862764]; FLYWCH1 (BioGRID) [PMID 30804502]; FMR1 (BioGRID) [PMID 30804502]; FN1 (BioGRID) [PMID 19738201]; FNBP4 (BioGRID) [PMID 30804502]; FNDC3A (BioGRID) [PMID 32963011]; FOLR1 (BioGRID) [PMID 34185411]; FOS (BioGRID) [PMID 30804502].
H4C15 interacts with FOSL1 (BioGRID) [PMID 30804502]; FOSL2 (BioGRID) [PMID 30804502]; FOXC1 (BioGRID) [PMID 30804502]; FOXK1 (BioGRID) [PMID 30804502]; FOXK2 (BioGRID) [PMID 30804502]; FOXL2 (BioGRID) [PMID 30804502]; FOXO1 (BioGRID) [PMID 36964488]; FOXO3 (BIND) [PMID 15688035]; FOXP4 (BIND) [PMID 15688035]; FRG1 (BioGRID) [PMID 30804502]; FTSJ3 (BioGRID) [PMID 30804502]; FUBP3 (BioGRID) [PMID 30804502]; FUS (IntAct/BioGRID) [PMID 25192599, 27460707, 30804502]; FYTTD1 (BioGRID) [PMID 30804502]; G2E3 (BioGRID) [PMID 30804502]; GABARAP (IntAct) [PMID 20562859]; GABARAPL1 (IntAct) [PMID 20562859]; GABARAPL2 (IntAct) [PMID 20562859]; GAP43 (BIND/BioGRID) [PMID 15688037, 33961781]; GAPDH (BIND/IntAct) [PMID 15616580, 25417112]; GAR1 (BioGRID) [PMID 30804502]; GARS1 (BioGRID) [PMID 22863883]; GART (BIND) [PMID 15345777]; GATA2 (BioGRID) [PMID 30804502]; GATA6 (BioGRID) [PMID 30804502].
H4C15 interacts with GATAD1 (BioGRID) [PMID 30804502]; GATAD2A (BioGRID) [PMID 16415179, 30804502]; GATAD2B (BioGRID) [PMID 16415179, 30804502]; GCG (BioGRID) [PMID 30713523]; GET1 (BIND) [PMID 15345777]; GFPT1 (BioGRID) [PMID 22863883]; GJA1 (BIND) [PMID 15688035]; GJB1 (BIND) [PMID 15616580]; GLDC (BioGRID) [PMID 34244482]; GLI1 (IntAct) [PMID 25490446]; GLYR1 (BioGRID) [PMID 30804502]; GNAS (BioGRID) [PMID 33961781]; GNB2 (BioGRID) [PMID 23326349]; GNL3 (BioGRID) [PMID 30804502]; GOSR1 (BioGRID) [PMID 30804502]; GPATCH1 (BioGRID) [PMID 30804502]; GPATCH4 (BioGRID) [PMID 30804502]; GPATCH8 (BioGRID) [PMID 30804502]; GPS2 (BioGRID) [PMID 30804502]; GRB2 (IntAct/BioGRID) [PMID 12577067, 19380743, 31980649]; GRWD1 (BioGRID) [PMID 30804502]; GSG1 (BIND) [PMID 15616580]; GSK3A (IntAct/BioGRID) [PMID 30824926]; GSK3B (IntAct/BioGRID) [PMID 30824926]; GSTP1 (BIND) [PMID 15765097].
H4C15 interacts with GTF2E2 (BIND) [PMID 15765097]; GTF2I (BioGRID) [PMID 27248496, 30804502]; GTF2IRD1 (BioGRID) [PMID 30804502]; GTF3C1 (BioGRID) [PMID 27248496, 30804502]; GTF3C2 (BioGRID) [PMID 30804502]; GTF3C3 (BioGRID) [PMID 27248496]; GTF3C4 (BioGRID) [PMID 27248496, 30804502]; GTF3C5 (BioGRID) [PMID 30804502]; GTPBP4 (BioGRID) [PMID 30804502]; H1-0 (BioGRID) [PMID 30804502, 35271311]; H1-1 (IntAct/BioGRID) [PMID 30021884]; H1-10 (BioGRID) [PMID 30804502]; H1-2 (IntAct/BioGRID) [PMID 27248496, 30021884, 30804502]; H1-4 (IntAct/BioGRID) [PMID 17540172, 30804502]; H1-5 (IntAct/BioGRID) [PMID 30021884, 30804502]; H1-6 (BioGRID) [PMID 30804502]; H2AC1 (IntAct) [PMID 27992841]; H2AC11 (IntAct/BioGRID) [PMID 24463511, 33961781]; H2AC12 (IntAct/DIP) [PMID 26237645, 30021884]; H2AC13 (IntAct/BioGRID) [PMID 24463511, 33961781]; H2AC14 (IntAct/BioGRID) [PMID 30021884]; H2AC15 (IntAct/BioGRID) [PMID 24463511, 33961781]; H2AC16 (IntAct/BioGRID) [PMID 24463511, 33961781]; H2AC17 (IntAct/BioGRID) [PMID 24463511, 33961781]; H2AC18 (BioGRID) [PMID 27248496].
H4C15 interacts with H2AC19 (BioGRID) [PMID 27248496]; H2AC20 (BioGRID) [PMID 8598932, 14578449, 22467210, 33961781]; H2AC21 (IntAct/BioGRID) [PMID 27248496, 30021884, 33961781]; H2AC25 (BioGRID) [PMID 30804502]; H2AC4 (IntAct/DIP/BioGRID) [PMID 20498094, 21743476, 27248496, 29643506, 30021884, 30287617 and 3 more]; H2AC6 (BIND) [PMID 15688035]; H2AC7 (IntAct/BioGRID) [PMID 27992841, 30804502]; H2AC8 (IntAct/DIP/BioGRID) [PMID 20498094, 21743476, 27248496, 29643506, 30021884, 30287617 and 3 more]; H2AX (IntAct/BioGRID) [PMID 16522924, 18285460, 20000738, 20224553, 24981860, 26095369 and 5 more]; H2AZ1 (BIND/IntAct/DIP/BioGRID) [PMID 11101893, 22493515, 24463511, 26237645, 27248496, 35271311]; H2AZ2 (IntAct/BioGRID) [PMID 24502978, 30804502]; H2BC1 (IntAct) [PMID 27992841]; H2BC10 (IntAct/DIP/BioGRID) [PMID 24463511, 26237645, 27992841, 34079125]; H2BC11 (BIND/IntAct/DIP/BioGRID) [PMID 15688035, 20498094, 21743476, 24981860, 27248496, 29643506 and 3 more]; H2BC12 (BioGRID) [PMID 27248496, 30804502]; H2BC12L (IntAct/BioGRID) [PMID 30021884]; H2BC13 (BIND/IntAct/BioGRID) [PMID 15688035, 30021884]; H2BC14 (IntAct/BioGRID) [PMID 30021884, 30804502, 35831314]; H2BC15 (BioGRID) [PMID 30804502]; H2BC17 (BioGRID) [PMID 27248496, 33961781]; H2BC18 (IntAct/BioGRID) [PMID 30021884]; H2BC20P (IntAct/BioGRID) [PMID 30021884]; H2BC21 (IntAct/BioGRID) [PMID 14578449, 30021884, 35271311]; H2BC3 (DIP/BioGRID) [PMID 25533843, 26237645, 27248496, 35938192]; H2BC4 (IntAct/DIP/BioGRID) [PMID 24463511, 26237645, 27992841, 34079125].
H4C15 interacts with H2BC5 (IntAct/BioGRID) [PMID 27248496, 30021884, 30804502, 33961781]; H2BC6 (IntAct/DIP/BioGRID) [PMID 24463511, 26237645, 27992841, 34079125]; H2BC7 (IntAct/DIP/BioGRID) [PMID 24463511, 26237645, 27992841, 34079125]; H2BC8 (IntAct/DIP/BioGRID) [PMID 24463511, 26237645, 27992841, 34079125]; H2BC9 (IntAct/BioGRID) [PMID 30021884, 30804502]; H3-3A (IntAct/DIP/BioGRID) [PMID 14718166, 21596426, 21724829, 23075851, 23142979, 24183680 and 8 more]; H3-3B (IntAct/DIP/BioGRID) [PMID 14718166, 21596426, 21724829, 23075851, 23142979, 24183680 and 8 more]; H3-4 (IntAct/DIP/BioGRID) [PMID 20498094, 20953179, 30021884]; H3-7 (BioGRID) [PMID 30021884, 33961781]; H3C1 (IntAct/DIP/BioGRID) [PMID 8598932, 12079350, 14578449, 14718166, 16622419, 18571423 and 25 more]; H3C10 (IntAct/DIP/BioGRID) [PMID 8598932, 12079350, 14578449, 14718166, 16622419, 18571423 and 25 more]; H3C11 (IntAct/DIP/BioGRID) [PMID 8598932, 12079350, 14578449, 14718166, 16622419, 18571423 and 25 more]; H3C12 (IntAct/DIP/BioGRID) [PMID 8598932, 12079350, 14578449, 14718166, 16622419, 18571423 and 25 more]; H3C13 (IntAct/DIP/BioGRID) [PMID 21596426, 23075851, 26167883, 27248496, 29104064, 30021884 and 1 more]; H3C14 (IntAct/DIP/BioGRID) [PMID 21596426, 23075851, 26167883, 27248496, 29104064, 30021884 and 1 more]; H3C15 (IntAct/DIP/BioGRID) [PMID 21596426, 23075851, 26167883, 27248496, 29104064, 30021884 and 1 more]; H3C2 (IntAct/DIP/BioGRID) [PMID 8598932, 12079350, 14578449, 14718166, 16622419, 18571423 and 25 more]; H3C3 (IntAct/DIP/BioGRID) [PMID 8598932, 12079350, 14578449, 14718166, 16622419, 18571423 and 25 more]; H3C4 (IntAct/DIP/BioGRID) [PMID 8598932, 12079350, 14578449, 14718166, 16622419, 18571423 and 25 more]; H3C6 (IntAct/DIP/BioGRID) [PMID 8598932, 12079350, 14578449, 14718166, 16622419, 18571423 and 25 more]; H3C7 (IntAct/DIP/BioGRID) [PMID 8598932, 12079350, 14578449, 14718166, 16622419, 18571423 and 25 more]; H3C8 (IntAct/DIP/BioGRID) [PMID 8598932, 12079350, 14578449, 14718166, 16622419, 18571423 and 25 more]; HADHA (BioGRID) [PMID 27248496, 30804502]; HADHB (BioGRID) [PMID 30804502]; HAT1 (IntAct/DIP/BioGRID) [PMID 9427644, 19862764, 22228774, 22615379, 28514442, 29104064 and 2 more].
H4C15 interacts with HCFC1 (BioGRID) [PMID 30804502]; HCFC2 (BioGRID) [PMID 30804502]; HDAC1 (IntAct/DIP/BioGRID) [PMID 10220385, 14578449, 21531907, 21983900, 24722339, 26496610 and 2 more]; HDAC2 (IntAct/DIP/BioGRID) [PMID 12140263, 12626569, 21531907, 24722339, 30804502, 35271311]; HDAC3 (BioGRID) [PMID 15832170, 24722339, 30804502]; HDAC4 (IntAct) [PMID 10220385]; HDAC5 (IntAct/BioGRID) [PMID 10220385, 21081666]; HDAC6 (IntAct/BioGRID) [PMID 10220385, 21090589, 35676659]; HDAC7 (BIND) [PMID 15616580]; HDAC8 (BioGRID) [PMID 10926844, 21499270]; HDAC9 (BioGRID) [PMID 12590135]; HDGF (IntAct/BioGRID) [PMID 21907836]; HDGFL2 (BioGRID) [PMID 30804502]; HEATR1 (BioGRID) [PMID 30804502]; HELLS (BioGRID) [PMID 30804502]; HELQ (IntAct/BioGRID) [PMID 24981860]; HERPUD1 (BIND) [PMID 15765097]; HERPUD2 (BioGRID) [PMID 20943666]; HES5 (IntAct) [PMID 25490446]; HES7 (BioGRID) [PMID 30804502]; HESX1 (BIND) [PMID 15688037]; HEXIM1 (BioGRID) [PMID 29845934]; HEY1 (BIND) [PMID 15765097]; HIF1A (BioGRID) [PMID 27320910, 30804502]; HIGD1A (BioGRID) [PMID 30804502].
H4C15 interacts with HIRA (BioGRID) [PMID 21724829, 30804502, 33961781]; HIRIP3 (BioGRID) [PMID 22863883, 30804502]; HJURP (IntAct/BioGRID) [PMID 19410544, 20080577, 21478274, 33961781]; HLA-A (BIND) [PMID 15688035]; HLTF (BioGRID) [PMID 27248496, 30804502]; HMBOX1 (BioGRID) [PMID 30804502]; HMG20A (BioGRID) [PMID 27248496, 30804502]; HMG20B (BioGRID) [PMID 30804502]; HMGA1 (IntAct/BioGRID) [PMID 30021884, 30804502, 35271311]; HMGA2 (BioGRID) [PMID 36835656]; HMGB1 (IntAct/BioGRID) [PMID 29721183, 30804502]; HMGB2 (BioGRID) [PMID 27248496]; HMGN1 (BIND/BioGRID) [PMID 15345777, 30804502]; HMGN2 (IntAct/BioGRID) [PMID 30021884, 30804502]; HMGN3 (BioGRID) [PMID 30804502]; HMGN4 (BioGRID) [PMID 30804502, 33961781]; HMGN5 (BioGRID) [PMID 30804502, 35271311]; HMGXB4 (BioGRID) [PMID 30804502]; HNRNPA0 (BioGRID) [PMID 27248496, 30804502]; HNRNPA1 (BioGRID) [PMID 30804502]; HNRNPA2B1 (BioGRID) [PMID 27248496, 30804502]; HNRNPA3 (IntAct/BioGRID) [PMID 24502978, 27248496, 30804502]; HNRNPAB (BioGRID) [PMID 27248496, 30804502]; HNRNPC (BioGRID) [PMID 27248496, 30804502]; HNRNPCL2 (IntAct) [PMID 24502978].